GO term: 3' overhang single-stranded DNA endonuclease activity
Species: Arabidopsis thaliana
Database: Gene Ontology annotations
Description: Catalysis of the hydrolysis of ester linkages within 3' overhang single-stranded deoxyribonucleic acid by creating internal breaks.
Identifier: GO:1990599
Synonyms: 3' overhang single-stranded DNA endodeoxyribonuclease activity
Parent terms: is a single-stranded DNA endonuclease activity
Aspect: molecular function
Evidence codes: IBA biological aspect of ancestor

Genes annotated directly (1):
- UVH1 (Restriction endonuclease, type II-like superfamily protein): contributes to, IBA
